Organism: Xenopus laevis
Source: Gene Ontology annotations
Aspect: molecular function
Evidence codes: IDA direct assay; IEA electronic annotation; TAS traceable author statement

Genes annotated directly (3):
- aldh1a2.L: enables, IDA (part of retinoic acid biosynthetic process) PMID:35372345; IEA
- aldh1a3.L: enables, TAS PMID:35372345; TAS (part of retinoic acid biosynthetic process; occurs in dorsal marginal zone) PMID:35372345; IEA
- aldh1a3.S: enables, IEA

GO term: retinal dehydrogenase (NAD+) activity
Catalysis of the reaction: retinal + NAD+ + H2O = retinoate + NADH. Acts on both 11-trans and 13-cis forms of retinal.
Identifier: GO:0001758
Parent terms: is a aldehyde dehydrogenase (NAD+) activity
